# Human rhinovirus A1 1B

Organism: Homo sapiens
Source: Enrichr library Virus-Host PPI P-HIPSTer 2020
Set type: human proteins that interact, or are predicted to interact, with a virus or viral protein
Resource: http://phipster.org/

Genes (22):
APP BRCA1 CD46 CD55 CSNK2A1 ESR1 FN1 GRB2 ITGA4 NPM1 SELP SFN SRC STAT1 STAT3 SVEP1 YWHAB YWHAE YWHAG YWHAH YWHAQ YWHAZ
